Organism: Mus musculus
Source: Gene Ontology annotations
Aspect: cellular component
Evidence codes: IDA direct assay; IEA electronic annotation; ISO sequence orthology

Genes annotated directly (9):
- Adcy10 (adenylate cyclase 10): located in, ISO
- Aqp4 (aquaporin 4): located in, IDA PMID:22896675; ISO; IEA
- Atp1b2 (ATPase, Na+/K+ transporting, beta 2 polypeptide): located in, IDA (part of Bergmann glial cell; part of cerebellar cortex) PMID:2438288
- Clcn2 (chloride channel, voltage-sensitive 2): located in, IDA PMID:17567819; ISO; IEA
- Gfap (glial fibrillary acidic protein): located in, IDA PMID:21212183
- Hepacam (hepatocyte cell adhesion molecule): located in, IEA; ISO
- Mlc1 (megalencephalic leukoencephalopathy with subcortical cysts 1 homolog (human)): located in, IDA PMID:15367490
- Mt3 (metallothionein 3): located in, ISO; IEA
- Slc2a13 (solute carrier family 2 (facilitated glucose transporter), member 13): located in, ISO; IEA

Further genes annotated to more specific terms (3):
Adgrg1 Eif2s1 Slc17a8

GO term: astrocyte end-foot
Terminal process of astrocyte abutting non-neuronal surfaces in the brain.
Identifier: GO:0097450
Synonyms: astrocyte endfoot
Parent terms: is a astrocyte projection
Child terms with annotated genes: glial limiting end-foot (3)
